Organism: Homo sapiens
Source: Harmonizome dataset GO Cellular Component Annotations 2025
Set type: cellular component
Association: gene-cellular component associations from curated gene annotations
Measurement: association by literature curation

Genes (16):
CYBA, CYBB, DUOX1, DUOX2, NCF1, NCF2, NCF4, NCOA3, NOX1, NOX3, NOX4, NOX5, NOXA1, NOXO1, RAC2, RNASE1

Set: NADPH oxidase complex
A enzyme complex of which the core is a heterodimer composed of a light (alpha) and heavy (beta) chain, and requires several other water-soluble proteins of cytosolic origin for activity. Functions in superoxide generation by the NADPH-dependent reduction of O2. (Gene Ontology, GO_0043020)
Link: http://amigo.geneontology.org/amigo/term/GO:0043020
